Relations of Homo sapiens TXNDC5 in curated interaction databases, through Pathway Commons

TXNDC5 interacts with AAR2 (BioGRID) [PMID 28515276]; ACLY (BioGRID) [PMID 35831314]; ACP1 (BioGRID) [PMID 28675297]; AGR2 (BioGRID) [PMID 30575818]; ALAD (BioGRID) [PMID 35831314]; ALDOC (BioGRID) [PMID 22863883]; ANKMY2 (BioGRID) [PMID 35831314]; APP (BioGRID) [PMID 21832049]; AR (BioGRID) [PMID 25500540]; ATF2 (IntAct) [PMID 22304920]; ATP6V1A (BioGRID) [PMID 22939629]; AURKA (BioGRID) [PMID 32989298]; AXL (IntAct/BioGRID) [PMID 35384245]; BAP1 (BioGRID) [PMID 35446349]; BCAR1 (IntAct) [PMID 28007913]; BCL2L14 (IntAct) [PMID 30833792]; BIRC3 (BioGRID) [PMID 30948266]; BLZF1 (BioGRID) [PMID 25416956]; BTRC (BioGRID) [PMID 37689310]; BZW1 (BioGRID) [PMID 22863883]; CALR3 (BioGRID) [PMID 31056421, 34079125]; CALU (BioGRID) [PMID 34079125]; CAPZB (BioGRID) [PMID 35271311]; CARS1 (BioGRID) [PMID 35831314]; CD274 (BioGRID) [PMID 32941674].
TXNDC5 interacts with CFTR (IntAct) [PMID 36012204]; CLEC4E (BioGRID) [PMID 34709727]; COL1A1 (IntAct) [PMID 26848503]; COP1 (BioGRID) [PMID 37689310]; CSE1L (BioGRID) [PMID 22939629]; CUL3 (BioGRID) [PMID 21145461]; CUL7 (BioGRID) [PMID 24711643]; DBN1 (BioGRID) [PMID 22939629]; DCAF7 (IntAct/BioGRID) [PMID 27173435]; DCUN1D1 (BioGRID) [PMID 21145461]; DHX15 (BioGRID) [PMID 35831314]; DNAJB11 (BioGRID) [PMID 33957083]; DNAJB9 (BioGRID) [PMID 33957083]; DNAJC10 (BioGRID) [PMID 33957083]; DNAJC3 (BioGRID) [PMID 33957083]; DNAJC30 (BioGRID) [PMID 33957083]; DPP4 (BioGRID) [PMID 34709727]; DSP (BioGRID) [PMID 35831314]; DUSP13A (BioGRID) [PMID 27432908, 28675297]; DUSP13B (BioGRID) [PMID 27432908, 28675297]; ECH1 (IntAct) [PMID 29426014]; EDEM3 (BioGRID) [PMID 29784879]; EED (BioGRID) [PMID 24457600]; EFEMP1 (BioGRID) [PMID 25416956, 27777122]; EFL1 (BioGRID) [PMID 35831314].
TXNDC5 interacts with EFTUD2 (BioGRID) [PMID 28515276]; EGFR (IntAct/BioGRID) [PMID 35384245]; EPHA10 (IntAct/BioGRID) [PMID 35384245]; EZH2 (BioGRID) [PMID 36517590]; FAM20C (BioGRID) [PMID 32149426]; FDPS (BioGRID) [PMID 35831314]; FLACC1 (BioGRID) [PMID 25416956]; FOXN1 (IntAct/BioGRID) [PMID 25609649]; GART (BioGRID) [PMID 35831314]; GDI2 (BioGRID) [PMID 26344197]; GMPPB (IntAct/BioGRID) [PMID 25416956, 31515488]; GNAI3 (BioGRID) [PMID 22863883]; GPC1 (BioGRID) [PMID 27576135]; H2AX (IntAct) [PMID 20000738]; HDAC10 (IntAct/BioGRID) [PMID 23752268]; HDAC2 (IntAct/BioGRID) [PMID 23752268]; HEXIM1 (BioGRID) [PMID 29845934]; HMGCS1 (BioGRID) [PMID 35831314]; HNRNPUL1 (BioGRID) [PMID 35831314]; HSP90AA1 (BioGRID) [PMID 22939629]; HSP90AB1 (BioGRID) [PMID 35831314]; HSPA13 (BioGRID) [PMID 33957083]; HSPA1A (BioGRID) [PMID 32687490]; HSPA1B (BioGRID) [PMID 32687490]; HSPA4 (BioGRID) [PMID 25500540].
TXNDC5 interacts with HSPA5 (BioGRID) [PMID 33957083]; HSPA7 (BioGRID) [PMID 32687490]; HSPA8 (BioGRID) [PMID 32687490, 35831314]; HULC (BioGRID) [PMID 32572027]; IFITM1 (BioGRID) [PMID 34709727]; IMPDH1 (BioGRID) [PMID 26186194]; INS (BioGRID) [PMID 32457219]; INSR (IntAct/BioGRID) [PMID 35384245]; INSRR (IntAct/BioGRID) [PMID 35384245]; JMJD8 (IntAct/BioGRID) [PMID 26186194, 28514442]; JUN (IntAct) [PMID 25609649]; KCNK3 (IntAct) [PMID 36012204]; KIF23 (BioGRID) [PMID 31586073]; KLHL26 (IntAct/BioGRID) [PMID 26186194, 28514442]; KRT38 (IntAct/BioGRID) [PMID 25416956, 29892012]; KRT40 (BioGRID) [PMID 25416956]; KRTAP10-3 (BioGRID) [PMID 25416956]; KRTAP10-5 (BioGRID) [PMID 25416956]; KRTAP10-7 (BioGRID) [PMID 25416956]; KRTAP10-8 (BioGRID) [PMID 25416956]; KRTAP10-9 (BioGRID) [PMID 25416956]; KRTAP4-12 (BioGRID) [PMID 25416956]; KRTAP4-2 (BioGRID) [PMID 25416956]; LDHB (BioGRID) [PMID 22863883]; LHX4 (BioGRID) [PMID 25416956].
TXNDC5 interacts with LRRC59 (BioGRID) [PMID 34079125]; LRRK2 (IntAct) [PMID 31046837]; MAP2K2 (IntAct/BioGRID) [PMID 32707033]; MAPT (IntAct) [PMID 35063084]; METTL14 (IntAct/BioGRID) [PMID 29507755]; MGAT5B (BioGRID) [PMID 25416956]; MKNK2 (IntAct/BioGRID) [PMID 32707033]; MSN (BioGRID) [PMID 35831314]; MST1R (IntAct/BioGRID) [PMID 35384245]; MTMR8 (BioGRID) [PMID 27432908]; MTSS2 (BioGRID) [PMID 33961781]; MYC (BioGRID) [PMID 36424410]; MYLK (IntAct/BioGRID) [PMID 32707033]; MYLK4 (IntAct/BioGRID) [PMID 32707033]; NAGK (BioGRID) [PMID 35831314]; NDUFB11 (BioGRID) [PMID 22939629]; NENF (BioGRID) [PMID 22939629]; NODAL (BioGRID) [PMID 33961781]; NOTCH2NLA (IntAct/BioGRID) [PMID 25416956, 31515488]; NR3C1 (BioGRID) [PMID 31182584]; NSUN2 (BioGRID) [PMID 35831314]; NTRK1 (BioGRID) [PMID 25921289]; NUP35 (BioGRID) [PMID 32344865]; NUPR1 (BioGRID) [PMID 32780723]; OBSL1 (BioGRID) [PMID 31343991].
TXNDC5 interacts with OGT (BioGRID) [PMID 32994395]; PCDH7 (BioGRID) [PMID 36762613]; PDIA4 (BioGRID) [PMID 34079125]; PGD (BioGRID) [PMID 22863883]; PIH1D1 (BioGRID) [PMID 28515276]; PJA1 (BioGRID) [PMID 21461837]; PLCG1 (BioGRID) [PMID 35831314]; PLEKHA4 (BioGRID) [PMID 31091453]; PLOD2 (BioGRID) [PMID 35831314]; PLS3 (BioGRID) [PMID 35831314]; PMAIP1 (BioGRID) [PMID 32913203]; PPP1R21 (BioGRID) [PMID 22939629]; PRDX2 (BioGRID) [PMID 23713588]; PRDX4 (IntAct) [PMID 21057456]; PRKCZ (IntAct/BioGRID) [PMID 32707033]; PRKD2 (IntAct/BioGRID) [PMID 32707033]; PRKN (BioGRID) [PMID 35256949]; PRMT1 (BioGRID) [PMID 34728620]; PRNP (BioGRID) [PMID 36543142]; PRPF4 (BioGRID) [PMID 22939629]; PRPF8 (BioGRID) [PMID 28515276]; PRRC2C (BioGRID) [PMID 35831314]; PSMA7 (BioGRID) [PMID 35831314]; PTP4A1 (BioGRID) [PMID 28675297]; PTPN2 (BioGRID) [PMID 27432908].
TXNDC5 interacts with PTPN5 (BioGRID) [PMID 27432908]; PTPRA (BioGRID) [PMID 27432908]; PTPRN (IntAct/BioGRID) [PMID 27880917]; RAB1A (BioGRID) [PMID 35831314]; RAB3IP (BioGRID) [PMID 21516116]; RAF1 (BioGRID) [PMID 36244648]; RBPJ (IntAct/BioGRID) [PMID 25609649]; RECQL4 (BioGRID) [PMID 29229926]; RIPK4 (IntAct/BioGRID) [PMID 32707033]; RNF113A (BioGRID) [PMID 35819319]; RNF157 (BioGRID) [PMID 28655764]; RNF20 (IntAct/BioGRID) [PMID 26344197, 30021884]; RNF4 (BioGRID) [PMID 29180619]; RNF40 (BioGRID) [PMID 26344197]; ROCK2 (BioGRID) [PMID 35831314]; RPA2 (BioGRID) [PMID 26344197]; RYK (IntAct/BioGRID) [PMID 35384245]; SEC61B (BioGRID) [PMID 34079125]; SEC62 (BioGRID) [PMID 32788342]; SEPTIN7 (BioGRID) [PMID 35831314]; SERPINA1 (BioGRID) [PMID 29784879]; SMU1 (BioGRID) [PMID 37689310]; SND1 (BioGRID) [PMID 26344197]; SNRPD3 (BioGRID) [PMID 35831314]; SOS1 (IntAct/BioGRID) [PMID 32203420].
TXNDC5 interacts with SPRY2 (BioGRID) [PMID 25416956]; SPTB (IntAct/BioGRID) [PMID 26186194, 28514442]; SSB (BioGRID) [PMID 35831314]; STIP1 (BioGRID) [PMID 33239621]; SYNE3 (BioGRID) [PMID 34079125]; TAPT1 (BioGRID) [PMID 26496610]; TBCB (BioGRID) [PMID 22939629]; TCTN1 (IntAct/BioGRID) [PMID 26638075]; TCTN3 (IntAct/BioGRID) [PMID 26638075]; TGM2 (BioGRID) [PMID 22863883]; TGOLN2 (BioGRID) [PMID 35696571]; THUMPD3 (BioGRID) [PMID 35831314]; TMEM106B (BioGRID) [PMID 33545068]; TMOD3 (BioGRID) [PMID 35831314]; TRIM23 (BioGRID) [PMID 25416956]; TRIM25 (BioGRID) [PMID 35831314]; TRIM42 (BioGRID) [PMID 25416956]; TRIM67 (BioGRID) [PMID 36215168]; TRIP4 (BioGRID) [PMID 27684187]; TRIP6 (BioGRID) [PMID 25416956]; TRMT1 (BioGRID) [PMID 22939629]; TULP3 (BioGRID) [PMID 33187986]; TWF1 (BioGRID) [PMID 22939629]; TXN (BioGRID) [PMID 35831314]; UBE2M (BioGRID) [PMID 28581483].
TXNDC5 interacts with UBE2O (BioGRID) [PMID 36273042]; UBE2V1 (BioGRID) [PMID 22863883]; UBQLN2 (IntAct/BioGRID) [PMID 32296183]; UBXN1 (BioGRID) [PMID 22939629]; UNC45A (BioGRID) [PMID 22939629]; VAPA (BioGRID) [PMID 34079125]; VCP (BioGRID) [PMID 22939629, 35562734]; VIRMA (BioGRID) [PMID 29507755]; VRK3 (IntAct/BioGRID) [PMID 26186194, 28514442]; WARS1 (BioGRID) [PMID 35831314]; WDR5 (BioGRID) [PMID 33022573]; WDR59 (IntAct/BioGRID) [PMID 26186194, 28514442]; XPO5 (BioGRID) [PMID 35831314]; YOD1 (IntAct) [PMID 19615732]; YWHAG (BioGRID) [PMID 22863883]; YWHAQ (BioGRID) [PMID 22863883]; ZNF207 (BioGRID) [PMID 22939629]; ZNF706 (BioGRID) [PMID 22939629]; ZNF780A (IntAct/BioGRID) [PMID 30021884]; ZNHIT2 (BioGRID) [PMID 22939629]; ZRANB1 (BioGRID) [PMID 35944360].